Gene list: Photoreceptor Degeneration
Species: Homo sapiens
Database: Harmonizome dataset DisGeNET Gene-Disease Associations
Link: https://www.disgenet.org/browser/0/1/0/C1998028
Set type: disease
Association: gene-disease associations curated from genetic association studies
Measurement: genetic association by data aggregation from genome-wide association and other genetic association studies

Genes (131):
CLN5, TPPP3, MEF2A, PDE6A, SLC25A4, CAPN5, BCL2, FGF2, PDE6B, FAM168B, OTX2, REEP6, CRYAB, NR2E3, CNTF, RAC1, GDF6, BBS4, TFRC, ARL2BP, CHM, CX3CR1, MERTK, CA4, MFRP,
IL33, RPGRIP1, TRAPPC3, CCR2, NGB, TTLL5, HIF1A, RPGR, ESR1, CD36, CCL2, NRG4, YAP1, RAB8A, RHO, EPO, CEP290, TYRO3, CANX, ARPP21, ABCA4, PLXNA2, PRPF31, CACNA1F, NMNAT1,
CIP2A, ARAP1, UNC119, ROM1, MAP1A, ADGRB1, AKT2, CASP2, RPE65, CLOCK, CRX, CRB2, PMM2, GABPA, ARRB2, SPATA7, SIGMAR1, P2RX7, DGKI, RNASE3, GUCA1A, ELOVL4, PRKAA1, DNM1L, SERPINF1,
KCNJ13, PNPLA2, BBS2, VIM, TULP1, RP1, RBP3, NFE2L2, CCDC8, RAF1, MAPK3, PRKAA2, FOXN1, MAK, TUBGCP4, IMPDH1, STC1, ARL2, C1QTNF5, MEA1, CLN3, POU4F1, ERG, LPCAT1, SEMA4A,
CNGB1, CRB1, RDH8, INPP5D, PNPLA6, SLC27A1, AIPL1, IL17A, IFT122, ARL3, CDC50A, INS, DRAM2, NT5E, PARP1, RD3, HMGB1, TIMP3, ATF6, PRPF6, ASRGL1, RPE, TEAD1, CCN2, EZH2,
EDN2, PRKAB1, PRCD, PSIP1, TXN, GUCY2D
